KMRC1
Homo sapiens, Harmonizome dataset CCLE Cell Line Gene Expression Profiles

cell line derived from kidney (Cancer Cell Line Encyclopedia)

Set type: cell line
Association: gene-cell line associations by differential expression of gene across cell lines
Measurement: gene expression by microarray

High expression (191):
C1QTNF1, CLEC4E, CSF2, SCGB1C1, SLC66A1LP, CA12, C6orf58, FCAMR, PORCN, IL6, LOC100507560, SLC15A4, ABCA1, TMEM138, RNASET2, TP53BP2, KRTAP7-1, IKBIP, UBA6, PSORS1C3, PGM3, MTHFD2L, PRKAG2, RAB42, LOC100505685,
TIMM23, CD209, CYP3A43, NCEH1, LOC283914, MAP3K8, PDE10A, CXCL8, USP47, GNPDA2, SCG5, ATP1B4, CP, CDC73, JCAD, KCNE5, SMR3A, LOC100506172, FABP6, GGTLC1, ICAM1, EGOT, CKAP4, SLC39A1, ARRDC3,
ANGPTL4, MTMR6, ZFAND2A, WSCD1, ADGRE1, KRABD1, SLC2A13, DEPP1, PSMD14, PNLIP, P4HA2, RECQL, SPATA31G1, HILPDA, VEPH1, C1QL1, PLOD2, CXCL1, PAQR3, TGFA, EDDM3B, EIF2S2, MAN2A1, SEC62, ZNF280A,
DYNLT1, KCNK3, DAW1, FIBCD1, FPR1, FRG2C, TECRL, CXCL5, STARD3NL, IL2, SNX16, LOC100126784, LRP12, SLAMF8, LOC100506606, IQCF2, RSU1, TTC29, TXNDC9, SCLT1, MASTL, SOD2, FKBP14, IGHV4-31, MACROD2,
AKR1B1, APOL1, PDILT, EIF5A2, SGO2, ENTPD7, CXCL2, CD40, ZC3H12C, RAD21L1, SEMA3C, MDGA2, GAL3ST1, NRBP1, SOAT1, COXFA4L3, IRS2, TUSC7, OPTN, NEDD4, DKFZP434J0226, CCDC89, OSTM1, BCAP29, CKAP2L,
LINC02716, SEMA4B, OLAH, TM4SF18, FLG, ACTR3, FLJ32955, KIF14, CLEC4G, NTN1, TNFSF10, C8orf48, LINC01588, SAA3P, BID, G0S2, IL4I1, COLGALT1, DEGS1, DGCR11, IZUMO2, SLC46A3, NSAP11, IL32, ATP8B5P,
RIT1, TMEM132A, SEC24A, IBTK, DMP1, LOC100506271, KRCC1, TGM4, P3H2, S100A13, STAM2, STATH, KRABD1-AS1, HOATZ, DNAJC10, GOLT1B, WDFY1, INHBA, ACBD3, HCN2, SYNPO, SCTR, CALR, HJURP, CADM1,
CCT5, MAMDC2, OR1J2, PLEKHA5, SRY, PLAA, MPZL1, NUP210L, LOC100506498, IQCF4P, FIGN, CTSW, SERPINA6, UXS1, P4HA3, IL36B

Low expression (293):
MIGA2, MRNIP, SRRM2, PEX1, TRAF7, BICRA, GTF2I, NISCH, ODAD2, SAMD1, KLHDC2, NXF1, ZFP41, USP36, C5AR2, TECPR2, DPF2, SP2, ZNF500, SCRIB, ADGRF2P, BAG5, BAALC-AS2, ANKS1A, LINC00685,
PIK3C2B, SNAPC4, GMEB2, PACS2, MTA1, MNT, PPP1R16A, ZNF34, RNF44, IGLV3-1, CEP131, UBN1, BRD2, MECP2, SAP25, KRTAP2-4, ZXDC, CRAMP1, EHMT2, MGRN1, RBM5, NSUN5P1, RPP14, MLLT1, ANO3,
OR2S2, CBX4, AGO2, FAM162A, TBC1D5, MBD6, EHMT1, SZT2, IP6K1, RING1, FBXL20, FAM222B, FRMD8, SGSM2, RBSN, WDR59, ZER1, ALDH6A1, ARHGEF18, LRRC14, RALGPS1, SLCO1C1, CACFD1, ALAD, SF1,
RAI2, SYNGR4, NBEAL2, RAD54L2, GPC3, SRRT, ZC3H3, GPD1L, CDK9, ZNF445, SDR39U1, PCDHB15, PCMTD2, PCCB, HAUS5, IL12RB2, TGM3, JCHAIN, LARS2, WDR4, BANP, TRMT44, ZNF467, AGO1, ZNF768,
PBRM1, C8orf82, SPSB3, CNBP, SON, RBM19, NDE1, JRK, OR5P3, EEFSEC, DNAJC11, SPOUT1, DNAJA3, UBE2D4, AQP11, SURF1, SETD5, KAT2A, TRAP1, TSC2, NLGN2, RPL8, ZNF341, CLBA1, ACTMAP,
MFN2, NFATC2IP, VHL, CSNK1D, ATP6V1G2, SIN3B, PCNP, LINC00852, VGLL4, EGR1, SCAF4, MED12, DFFA, ZC3H4, MTMR1, METTL17, TSEN2, CBX6, ZNF786, TM7SF2, ZNF48, CHMP1B, ZNF346, RUSF1, AKAP17A,
NUBP2, FIGLA, ACTR3B, TRAK1, PMS2P1, MEN1, CROCCP2, TAB1, GTPBP3, WDTC1, RNF40, ADCK1, RNF31, SETD1B, UROC1, MAVS, NOL9, ZNF276, CSAD, PIDD1, NDUFV1, STK40, NR1H3, MDH2, DCAF11,
DDX51, SURF6, USP19, RIPOR2, DNAAF2, MANEAL, RPAIN, BRPF1, SBF1, CNNM3, RARA, LOC100507424, ZNF362, ZNF142, PDPK1, COLQ, NEK8, RIMS3, INTS1, CCDC66, BICRAL, ADGRL1, CCNL2, MUM1, BRD4,
GNB3, CSK, ANGEL1, LINC00326, DGCR2, SLX4, GAL3ST3, GOLGA1, GNL3L, ATXN2, FAAP100, ZBTB48, D2HGDH, ZNF213, INSYN2A, SUPT16H, IMPA2, GNLY, ZSCAN32, SNORA74A, SNX18, KCNC3, DMAC2L, GIGYF1, MCM3AP,
ZNF391, LOC648691, PIAS4, LARP1, CLCN6, CELF1, VPS26B, GLRX5, ZNF554, BKGD, THOC6, SLC35D4, TMPRSS3, VSIG4, PEX14, PDGFRA, TRIM40, ITGA7, SFSWAP, TCEAL7, PAK5, TSPYL4, HMCES, CABIN1, ST6GALNAC5,
GRK6, KHNYN, BRD8, CELSR2, MACROD1, CHST13, CYP46A1, PRKACA, LOC554206, QRICH1, ANKRD53, LRIG2, UPF1, TAPT1, TPSG1, LENG8, HP1BP3, LCMT1, RBM6, MAU2, PHACTR4, OMA1, PRMT5, RCOR1, NRSN2,
DCAF7, NPHP4, RALGAPA1, ZNF628, SKI, PILRB, PGAP3, KCNAB3, CEP72, SLC25A31, NADK, ZNF512B, CCS, RMP64, LOC286367, SLC45A4, ATPAF2, TECPR1
